Organism: Dictyostelium discoideum
Source: Gene Ontology annotations
Aspect: biological process
Evidence codes: IBA biological aspect of ancestor; IEA electronic annotation; ISS sequence or structural similarity

Genes annotated directly (2):
- asnS1 (asparagine-tRNA ligase): involved in, IEA; IBA
- asnS2 (asparagine-tRNA ligase): acts upstream of or within, ISS | involved in, IEA; ISS; IBA

GO term: asparaginyl-tRNA aminoacylation
The process of coupling asparagine to asparaginyl-tRNA, catalyzed by asparaginyl-tRNA synthetase. The asparaginyl-tRNA synthetase is a class-II synthetase. The activated amino acid is transferred to the 3'-OH group of an asparagine-accetping tRNA.
Identifier: GO:0006421
Parent terms: is a tRNA aminoacylation for protein translation
